Transcription factor: POU4F2 (POU class 4 homeobox 2)
Species: Homo sapiens
Database: ChEA3 tissue library, ovary
Content: genes co-expressed with the factor in samples of this tissue

Co-expressed genes (300):
PRM2, ZBTB48, RP11-72I18.1, LINGO3, PRM3, RAD23BP2, OR7E103P, MINDY1, AC017028.1, MIMS3P, RP11-60C6.5, DNMT3L, GAB4, GEMIN8P2, RP11-555K2.2, CRNN, LHB, RPS5P3, IL25, AC090958.1, CBY3, RP11-146F11.4, ALOX12P2, SLC7A5P1, KLF2P3,
RP11-666F17.2, RNF152P1, SLC34A3, LCNL1, EXD3, HSD17B1P1, DIP2C-AS1, CH507-9B2.2, IFITM5, ALG1L10P, MLC1, CUX2, DSPP, TMEM61, FSCN2, PTGER1, RARRES2P5, CACNB1, GPR173, ZNF341, RHOQP1, RP11-145A3.4, PRDM16, MUC5B, GCSHP3,
UNC93B3, AC012358.4, ATP11A, RNF126P1, ZBTB45P2, CTD-2571E19.3, KRTAP5-8, SUSD2, LCN8, CCR10, ZNF345, AMDHD2, PPAN-P2RY11, COL6A2, ALG12, PVALEF, SNX21, RTEL1-TNFRSF6B, CTB-23I7.1, ZNF513, VWCE, RUNX3, KCNT1, SIX5, ANP32CP,
TNP2, SLC12A7, ZSWIM4, FLG, DUX4L47, RXFP4, LFNG, RP11-435I10.5, MANF, ACTG1P3, DDX12P, MYADML2, OVOL3, NTN5, LMTK1, PLEKHF1, UBQLN4, DTX2P1, DENND4B, MOB2, NCKIPSD, CPLANE2, SLC6A8, BRF1, ABHD17AP4,
CICP14, PFKL, ANKRD20A11P, TNFRSF25, PRDM15, GTPBP6, RP1-130H16.18, RP11-12J10.3, SLC26A1, ZNF568, RP11-603B24.2, ESPN, LIMS2, PCDHA12, RP11-934B9.3, ITGB4, DUSP8P5, TUBB3P1, COL6A1, SYCE1, SH2D4B, KCNN1, TSPEAR, NEURL2, CMTM1,
JAG2, DMRT3, TRPM5, MEAF6P1, CRIPAK, TCHH, MED15, SERPINA13P, SLC34A1, PCDHB18P, CYP4F23P, DNAJC5, ACVR1B, BRD9, MGAT3, EFCAB12, KRT13, DMWD, GPR146, TPPP, TMEM187, MAGEA7P, ELOA3P, MCF2L, SLC25A47P1,
ZNF444P1, ANO7, TSLIG3A, AC127070.1, XXCOS-LUCA11.5, PODN, TSSK1B, ADRA2C, P2RY2, CLIP3, LRRC56, DOK7, LMX1B, ZMIZ2, CBARP, PLEKHG5, HSPB7, SACK1F, ADH5P2, SLC9A8, KRT15, DIP2A, HBZP1, RBBP8NL, ERICH6,
GRIN3B, PRIMA1, ZNF71, SH3TC1, BRME1, RHCG, CEBPE, ARSG, DGKZ, SPOPL, PEX16, IDUA, RP4-756H11.4, SLC6A10P, RP11-748L13.7, OSBPL2, TPO, PRICKLE3, EEF1DP1, STXBP1, MUC21, FOXN4, BRD4, AC005034.2, LRPAP1,
TOP3B, TMEM175, LRFN3, GAK, FZD10, ADAMTSL2, PCGF3, EMC10, KDM6B, LAMA5, LRRC30, GJD3, CTC-559E9.2, MICALL2, LSMEM2, METTL13, TNFRSF4, MRI1, PNMA6B, GPT2, HINT3, SNED1, CD276, RHCE, AQP12B,
CLDN3, RIPOR3, PDZD7, HIC2, PLXNA1, UCK1, UTP3, PTPRU, C21orf58, ARVCF, CCDC183, NCOR2, ADAM8, PHB1P6, SNAI3, MIB2, UVSSA, SECTM1, CACNA2D2, SCARF2, SLC66A1, ULK1, SLC2A6, DIPK1C, CHFR,
MZF1, DGKQ, ZNF875, PNPLA7, H4C14, TESK1, ZSCAN25, PKN1, NTN3, ABCD1, TRMT61A, PWWP2B, CC2D1A, NPAS3, ARHGAP8, TNK2, LBX2, CYP26C1, RCBTB2, TMEM79, SCRN2, MUC4, EFEMP2, AKT1, RUNX1,
NPEPL1, NPDC1, MIER2, GPR135, MAMDC4, RP1-56K13.6, ALG1L11P, NOXA1, ABCA2, SIAE, SIGLEC31P, SBNO2, ADGRL1, SLC19A1, DCAF15, PCBP4, RFX1, RP11-680G24.4, IL4I1, DIS3L2, KLC3, CYP2D8P, PNMA6A, RP11-210L7.1, PNKP
